luna
Drosophila melanogaster, TFLink, small-scale evidence

Targets (2):
- en (engrailed): electrophoretic mobility shift assay [REDfly]; PMID 16155187, 20965965
- Ubx (Ultrabithorax): electrophoretic mobility shift assay [REDfly]; PMID 16155187, 20965965
